# F3

Organism: Mus musculus
Source: miEAA, NPInter mature

microRNAs (44):
mmu-miR-101a-3p, mmu-miR-105, mmu-miR-106a-5p, mmu-miR-106b-3p, mmu-miR-1306-3p, mmu-miR-141-3p, mmu-miR-154-3p, mmu-miR-17-3p, mmu-miR-1950, mmu-miR-1953, mmu-miR-1958, mmu-miR-1960, mmu-miR-1981-5p, mmu-miR-20a-3p, mmu-miR-20b-3p, mmu-miR-217-5p, mmu-miR-218-1-3p, mmu-miR-223-3p, mmu-miR-26b-3p, mmu-miR-290a-3p, mmu-miR-291a-3p, mmu-miR-291b-3p, mmu-miR-292a-3p, mmu-miR-293-3p, mmu-miR-294-3p,
mmu-miR-295-3p, mmu-miR-302a-3p, mmu-miR-302b-3p, mmu-miR-302c-3p, mmu-miR-302d-3p, mmu-miR-322-3p, mmu-miR-33-3p, mmu-miR-350-3p, mmu-miR-467a-3p, mmu-miR-467b-3p, mmu-miR-467c-5p, mmu-miR-467d-3p, mmu-miR-488-3p, mmu-miR-6383, mmu-miR-680, mmu-miR-687, mmu-miR-702-3p, mmu-miR-704, mmu-miR-93-3p
